# Chronic myeloid leukemia

Organism: Rattus norvegicus
Source: miEAA, KEGG mature

microRNAs (30):
- rno-let-7a-5p
- rno-miR-1-3p
- rno-miR-106b-5p
- rno-miR-129-5p
- rno-miR-146a-5p
- rno-miR-16-5p
- rno-miR-181a-5p
- rno-miR-18a-5p
- rno-miR-199a-5p
- rno-miR-19b-3p
- rno-miR-200a-3p
- rno-miR-21-5p
- rno-miR-221-3p
- rno-miR-222-3p
- rno-miR-26b-5p
- rno-miR-290
- rno-miR-29a-3p
- rno-miR-30a-5p
- rno-miR-30b-5p
- rno-miR-30c-1-3p
- rno-miR-30c-5p
- rno-miR-322-5p
- rno-miR-338-3p
- rno-miR-34a-5p
- rno-miR-363-3p
- rno-miR-384-5p
- rno-miR-499-5p
- rno-miR-93-5p
- rno-miR-98-5p
- rno-miR-9a-5p
